Organism: Arabidopsis thaliana
Source: Gene Ontology annotations
Aspect: molecular function
Evidence codes: IBA biological aspect of ancestor; IEA electronic annotation

Genes annotated directly (3):
- AT5G01290: enables, IEA
- AT3G09100: enables, IEA; IBA
- AT5G28210: enables, IEA; IBA

GO term: mRNA guanylyltransferase activity
Catalysis of the reaction: GTP + (5')pp-Pur-mRNA = diphosphate + G(5')ppp-Pur-mRNA; G(5')ppp-Pur-mRNA is mRNA containing a guanosine residue linked 5' through three phosphates to the 5' position of the terminal residue.
Identifier: GO:0004484
Synonyms: GTP:mRNA guanylyltransferase activity
Parent terms: is a RNA guanylyltransferase activity
